Relations of Homo sapiens FUT2 in curated interaction databases, through Pathway Commons

FUT2 interacts with BDNF (IntAct) [PMID 32814053]; CALR (IntAct) [PMID 32814053]; DLST (IntAct) [PMID 32814053]; NEK7 (IntAct) [PMID 32814053]; ZDHHC17 (IntAct/BioGRID) [PMID 24705354].